Organism: Canis lupus familiaris
Source: Gene Ontology annotations
Aspect: biological process
Evidence codes: IBA biological aspect of ancestor; IEA electronic annotation

Genes annotated directly (5):
- SUPT4H1 (SPT4 homolog, DSIF elongation factor subunit): involved in, IEA
- SUPT5H (SPT5 homolog, DSIF elongation factor subunit): involved in, IEA
- WDR82 (WD repeat domain 82): involved in, IEA
- ZC3H4 (zinc finger CCCH-type containing 4): involved in, IBA; IEA
- ZC3H6 (zinc finger CCCH-type containing 6): involved in, IBA

Further genes annotated to more specific terms (9):
- PARP1 (poly(ADP-ribose) polymerase 1)
- RECQL5 (RecQ like helicase 5)
- RNF168 (ring finger protein 168)
- PPP1R10 (protein phosphatase 1 regulatory subunit 10)
- NELFCD
- NELFE
- PPP1CA (protein phosphatase 1 catalytic subunit alpha)
- NELFB
- NELFA

GO term: negative regulation of DNA-templated transcription, elongation
Any process that stops, prevents, or reduces the frequency, rate or extent of transcription elongation, the extension of an RNA molecule after transcription initiation and promoter clearance by the addition of ribonucleotides catalyzed by a DNA-dependent RNA polymerase.
Identifier: GO:0032785
Synonyms: negative regulation of DNA-dependent transcription, elongation; negative regulation of transcription elongation, DNA-dependent
Parent terms: is a regulation of DNA-templated transcription elongation; is a negative regulation of DNA-templated transcription
Regulates: negatively regulates DNA-templated transcription elongation
Child terms with annotated genes: negative regulation of transcription elongation by RNA polymerase II (9)
